# pyridoxine transmembrane transport

Organism: Schizosaccharomyces pombe
Source: Gene Ontology annotations
Aspect: biological process
Evidence codes: IDA direct assay; IEA electronic annotation

The process in which pyridoxine is transported across a membrane.

Genes annotated directly (2):
- bsu1 (vitatmin B6 import carrier Bsu1): involved in, IDA PMID:15701794
- SPOM_SPCC576.17C (pyridoxamine/pyridoxine/pyridoxal transmembrane transporter): involved in, IEA

Identifier: GO:1903092
Parent terms: is a pyridoxine transport; is a vitamin transmembrane transport
